Organism: Homo sapiens
Source: Harmonizome dataset PID Pathways
Set type: pathway
Association: protein-pathway associations from curated pathways
Measurement: association by literature curation

Genes (100):
- AKT1 (AKT serine/threonine kinase 1)
- ARR3 (arrestin 3)
- ARRB2 (arrestin beta 2)
- BAD (BCL2 associated agonist of cell death)
- BCAR1 (BCAR1 scaffold protein, Cas family member)
- BLK (BLK proto-oncogene, Src family tyrosine kinase)
- CD247 (CD247 molecule)
- CD3D (CD3 delta subunit of T-cell receptor complex)
- CD3E (CD3 epsilon subunit of T-cell receptor complex)
- CD3G (CD3 gamma subunit of T-cell receptor complex)
- CD4 (CD4 molecule)
- CDC42 (cell division cycle 42)
- CFL1 (cofilin 1)
- CRK (CRK proto-oncogene, adaptor protein)
- CSK (C-terminal Src kinase)
- CXCL12 (C-X-C motif chemokine ligand 12)
- CXCR4 (C-X-C motif chemokine receptor 4)
- DNM1 (dynamin 1)
- FGR (FGR proto-oncogene, Src family tyrosine kinase)
- FOXO1 (forkhead box O1)
- FYN (FYN proto-oncogene, Src family tyrosine kinase)
- GNA13 (G protein subunit alpha 13)
- GNAI1 (G protein subunit alpha i1)
- GNAI2 (G protein subunit alpha i2)
- GNAI3 (G protein subunit alpha i3)
- GNAO1 (G protein subunit alpha o1)
- GNAZ (G protein subunit alpha z)
- GNB1 (G protein subunit beta 1)
- GNG2 (G protein subunit gamma 2)
- GRK2 (G protein-coupled receptor kinase 2)
- GRK6 (G protein-coupled receptor kinase 6)
- HCK (HCK proto-oncogene, Src family tyrosine kinase)
- HGS (hepatocyte growth factor-regulated tyrosine kinase substrate)
- HLA-DRA (major histocompatibility complex, class II, DR alpha)
- ITCH (itchy E3 ubiquitin protein ligase)
- ITGA1 (integrin subunit alpha 1)
- ITGA10 (integrin subunit alpha 10)
- ITGA11 (integrin subunit alpha 11)
- ITGA2 (integrin subunit alpha 2)
- ITGA3 (integrin subunit alpha 3)
- ITGA4 (integrin subunit alpha 4)
- ITGA5 (integrin subunit alpha 5)
- ITGA6 (integrin subunit alpha 6)
- ITGA7 (integrin subunit alpha 7)
- ITGA8 (integrin subunit alpha 8)
- ITGA9 (integrin subunit alpha 9)
- ITGAV (integrin subunit alpha V)
- ITGB1 (integrin subunit beta 1)
- JAK2 (Janus kinase 2)
- LCK (LCK proto-oncogene, Src family tyrosine kinase)
- LIMK1 (LIM domain kinase 1)
- LYN (LYN proto-oncogene, Src family tyrosine kinase)
- MAPKAP1 (MAPK associated protein 1)
- MLST8 (MTOR associated protein MLST8)
- MMP9 (matrix metallopeptidase 9)
- MTOR (mechanistic target of rapamycin kinase)
- PAG1 (phosphoprotein membrane anchor with glycosphingolipid microdomains 1)
- PAK1 (p21 (RAC1) activated kinase 1)
- PDPK1 (3-phosphoinositide dependent protein kinase 1)
- PIK3CA (phosphatidylinositol-4,5-bisphosphate 3-kinase catalytic subunit alpha)
- PIK3CB (phosphatidylinositol-4,5-bisphosphate 3-kinase catalytic subunit beta)
- PIK3CD (phosphatidylinositol-4,5-bisphosphate 3-kinase catalytic subunit delta)
- PIK3CG (phosphatidylinositol-4,5-bisphosphate 3-kinase catalytic subunit gamma)
- PIK3R1 (phosphoinositide-3-kinase regulatory subunit 1)
- PIK3R2 (phosphoinositide-3-kinase regulatory subunit 2)
- PIK3R3 (phosphoinositide-3-kinase regulatory subunit 3)
- PIK3R5 (phosphoinositide-3-kinase regulatory subunit 5)
- PIK3R6 (phosphoinositide-3-kinase regulatory subunit 6)
- PLCB1 (phospholipase C beta 1)
- PLCB2 (phospholipase C beta 2)
- PLCB3 (phospholipase C beta 3)
- PRKCZ (protein kinase C zeta)
- PTEN (phosphatase and tensin homolog)
- PTK2 (protein tyrosine kinase 2)
- PTK2B (protein tyrosine kinase 2 beta)
- PTPN11 (protein tyrosine phosphatase non-receptor type 11)
- PTPN6 (protein tyrosine phosphatase non-receptor type 6)
- PTPRC (protein tyrosine phosphatase receptor type C)
- PXN (paxillin)
- RAC1 (Rac family small GTPase 1)
- RACK1 (receptor for activated C kinase 1)
- RALB (RAS like proto-oncogene B)
- RAP1B (RAP1B, member of RAS oncogene family)
- RGS1 (regulator of G protein signaling 1)
- RHOA (ras homolog family member A)
- RHOB (ras homolog family member B)
- RHOC (ras homolog family member C)
- RICTOR (RPTOR independent companion of MTOR complex 2)
- SRC (SRC proto-oncogene, non-receptor tyrosine kinase)
- SSH1 (slingshot protein phosphatase 1)
- STAT1 (signal transducer and activator of transcription 1)
- STAT2 (signal transducer and activator of transcription 2)
- STAT3 (signal transducer and activator of transcription 3)
- STAT5A (signal transducer and activator of transcription 5A)
- STAT5B (signal transducer and activator of transcription 5B)
- UBQLN1 (ubiquilin 1)
- VAV1 (vav guanine nucleotide exchange factor 1)
- VPS4A (vacuolar protein sorting 4 homolog A)
- VPS4B (vacuolar protein sorting 4 homolog B)
- YES1 (YES proto-oncogene 1, Src family tyrosine kinase)

Gene set: CXCR4-mediated signaling events
Link: http://public.ndexbio.org/#/network/46a5529b-6191-11e5-8ac5-06603eb7f303
